Organism: Homo sapiens
Source: Enrichr library lncHUB lncRNA Co-Expression
Set type: genes whose expression correlates most with the named gene across public RNA-seq samples
Resource: https://amp.pharm.mssm.edu/lnchub/

Genes (100):
ACBD3, ADGRF1, ADGRF5, ADIPOR1, AHR, ALDH3B1, ARF4, BCL9L, BTBD9, BTG3, C1orf116, CAPN2, CAPN8, CATSPERT, CBR1, CCNJL, CD47, CD55, CDC42BPA, CDKL2, CEACAM6, CNOT8, CXCL16, DESI2, DRAM1,
EDEM1, EXPH5, FOLR1, GORASP2, GRAMD2A, HOPX, HOXD1, HOXD4, ICAM1, KCNQ3, KDELR3, KLK7, LGSN, LPCAT1, LTA4H, MAL2, MALL, MBIP, MROH6, MSLN, MSLNL, MUC1, MUC16, MYBPHL, NAPSA,
NINJ2, NUP210L, OSMR, PIP5K1A, PIP5KL1, PLA2G10, PODNL1, PRKCI, PTPRU, REEP3, RHOBTB2, RNASE1, RNF145, ROS1, SCGB3A2, SCNN1A, SDR16C5, SFTA2, SFTA3, SFTPB, SFTPD, SLC22A31, SLC26A9, SLC34A2, SLC50A1,
SMPDL3B, SPON1, SRD5A3, ST6GALNAC4, STK17B, SUSD2, TMEM125, TMEM165, TMEM92, TRAM1, TREM1, TRIM17, UBE2W, UBTD1, VKORC1L1, WFDC10B, WFDC3, WT1, XAGE1A, XAGE1B, XPR1, ZDHHC16, ZDHHC21, ZDHHC9, ZNF281

Gene list: LINC02257
